GO term: succinate transmembrane transporter activity
Species: Drosophila melanogaster
Database: Gene Ontology annotations
Description: Enables the transfer of succinate, the dianion of ethane dicarboxylic acid, from one side of a membrane to the other.
Identifier: GO:0015141
Parent terms: is a C4-dicarboxylate transmembrane transporter activity
Aspect: molecular function
Evidence codes: IBA biological aspect of ancestor; IDA direct assay; IEA electronic annotation; ISS sequence or structural similarity

Genes annotated directly (3):
- Dic1 (Dicarboxylate carrier 1): enables, IDA PMID:21130726; IBA
- Indy (I'm not dead yet): enables, IDA PMID:12186628; IDA PMID:12391301; IBA; IEA
- Indy-2 (I'm not dead yet 2): enables, IBA; IEA; ISS PMID:11118146

Genes annotated directly: enables, IBA (6):
- CG16736 (uncharacterized protein)
- CG33934 (uncharacterized protein)
- CG6893 (uncharacterized protein)
- CG7309 (uncharacterized protein)
- Dic2 (Dicarboxylate carrier 2)
- Dic3 (Dicarboxylate carrier 3)
